Organism: Homo sapiens
Source: ChEA3 tissue library, osteoblast
Content: genes co-expressed with the factor in samples of this tissue

Co-expressed genes (300):
RPSAP27 C8A YBX1P9 FCHO1 RP11-1033H12.3 PERM1 HMGB1P28 TMIGD3 OR10K1 RP11-366L18.1 RP11-609L23.2 RPL21P42 KCNN2 RP11-322L17.1 CTSL3P OR10AH1P PDCL3P3 RP11-158N24.1 PSG6 PLEKHN1 TMEM202 NEFHP1 ANKRD33 TBPL2 GXYLT1P2
MFSD2B PLCXD1 TSEN2P1 MUC12 AC009945.4 CLVS1 GPR4 NOTCH4 DUX4L34 NHERF2 TMEM52B DDX3P3 SPTB CUL1P1 PLCXD3 RP4-682E18.1 RP11-567G24.1 RBBP8NL SYT5 RP11-466J24.1 TMEM154 SLC12A3 PRSS1 RP11-124D2.7 RP11-457D20.1
ZNF90 VCX RPL18AP16 DEFB132 CACNA1A NPM1P45 RP11-809N15.3 AMDHD1 RP11-192H23.4 SPMAP2 RP3-359N14.1 ATP5PDP1 ZNRF4 C6orf141 CRISP3 MTND1P35 TCP1P1 STAMBPL1 AKR1B1P7 ASB18 GIPR AC074019.2 PARP1P1 MTCO1P25 SLC37A2
MS4A4E AC008069.2 SLC22A20P SLA2 DNAAF6 HMGB1P8 CLCN2 SLC6A19 REXO1L6P RNASE10 NEU2 AC009060.1 SPATA31C1 TKTL1 BLK RP11-267N12.2 RP11-407N17.2 LL0XNC01-16G2.1 LINC03042 RTBDN GPR12 ATAD3C ELOCP33 TMEM45A ABLIM3
PLA2G4E PTK6 MED9 PPP1R10P1 TERB1 OTOA C2orf81 RP11-79P5.10 SEC14L4 C4orf36 RNF223 ATP1A4 GPR37L1 RP11-270M14.1 GBP4 NDST4 PPP1R26P4 PGLYRP2 LPO TFPI2 AC111200.2 DMRTB1 CBLC ADRA1A USP17L24
USP17L25 USP17L26 TRPM1 RP11-358N4.3 AKAP8P1 PSG7 TRPV3 PRR30 SVOP RP11-368M16.10 PIGR CCL22 AC018717.2 UMOD KNCN PSD4 DHODH MOBP RP11-766F14.2 COL9A1 AGBL4 SLC25A45 CLNK DPY19L2P2 GSX1
ANTXRL MRPS36P2 RP5-1121H13.1 P2RX5-TAX1BP3 SLC15A1 RP11-56P9.10 CD22 SLC17A3 RPL29P25 PRKG2 UNC93A KRT33A CD300LG WIZP1 RP11-74M13.4 CYP3A5 ZNF652P1 IL40 POU5F1 FCAR SLC19A3 MYH6 NLRP8 RP5-875O13.6 TEKTL1
CES3 DOCK2 ADGRG3 PROB1 LOXHD1 RPL6P7 PRR21 DRD5P2 ZNF831 DENND1A OR7G3 GH1 TINCR OR6K6 CSF3R ZC3H12D CLEC4M LACTBL1 STAP2 PRR23B OR2AT1P IGLC4 CALB1 RP11-794P6.2 TMEM145
LRRTM4 CFAP54 SPMIP5 ASCL4 CD209 GYG2P1 RP11-302F12.2 FAM187B KIF6 SYT17 CICP8 ZNF554 IL12RB1 SLC52A1 CCDC27 RP4-781L3.1 AC010287.1 NFAM1 NR1H4 RP11-804M7.1 TTC6 PINK1 SLC26A8 SULT2A1 PADI4
NLRP12 UCN3 PRRG3 RP11-307A17.2 HYPK VCX3A RILPL2 PSG8 ZNF99 MAST1 CYP3A43 CIMIP1 KRT127P KLK15 CT476828.21 CT476828.5 CAPN12 NLRP4 DACT3 AC156455.2 FKBP8 AC005176.2 SEC14L6 C2CD3 HYAL6P
RP4-701O16.5 HHLA1 MGC2752 AMHR2 SPINK9 FUT6 CKBP1 SLC35E3 SLC44A3-AS1 IZUMO2 ASTN2 LAT2 TLCD3B SLC4A8 FSIP2 RP11-244F12.1 GOLGA6L6 STRC FOXI2 CYSLTR1 GFRA4 AP000593.5 OR2T3 SLC4A1APP2 TAS1R2
HOXB1 TLR7 AC079325.5 AP006294.2 C10orf120 CTD-3187F8.12 CYB5AP4 GLT6D1 KRTAP19-4 NMNAT1P2 NMS OPN1MW3 OR4K6P OR56A3 OR7A10 PRSS38 RARRES2P3 RP11-112L18.1 RP11-447E20.1 RP11-53M11.5 RP11-548K12.9 SLC2AXP1 SPINT3 CRX RPSAP71

Transcription factor: NR5A2 (nuclear receptor subfamily 5 group A member 2)
